# PD242207

Organism: Homo sapiens
Source: Probes & Drugs

Targets (6):
- PDE3A (phosphodiesterase 3A): biochemical pActivity 4.17
- PDE3B (phosphodiesterase 3B): biochemical pActivity 4.17
- PDE4A (phosphodiesterase 4A): biochemical pActivity 4.85
- PDE4B (phosphodiesterase 4B): biochemical pActivity 4.85
- PDE4C (phosphodiesterase 4C): biochemical pActivity 4.85
- PDE4D (phosphodiesterase 4D): biochemical pActivity 4.85
